GO term: T cell aggregation
Species: Gallus gallus
Database: Gene Ontology annotations
Description: The adhesion of one T cell to one or more other T cells via adhesion molecules.
Identifier: GO:0070489
Synonyms: T lymphocyte aggregation; T-cell aggregation; T-lymphocyte aggregation
Parent terms: is a lymphocyte aggregation
Aspect: biological process
Evidence codes: IEA electronic annotation

Genes annotated directly (1):
- MSN (moesin): involved in, IEA
